# serine C-palmitoyltransferase activity

Organism: Gallus gallus
Source: Gene Ontology annotations
Aspect: molecular function
Evidence codes: IBA biological aspect of ancestor; IEA electronic annotation

Catalysis of the reaction: L-serine + H+ + palmitoyl-CoA = 3-dehydrosphinganine + CO2 + CoA.

Genes annotated directly (5):
- SPTLC1 (serine palmitoyltransferase long chain base subunit 1): enables, IEA; IBA
- SPTLC2 (serine palmitoyltransferase long chain base subunit 2): enables, IEA
- SPTLC3 (serine palmitoyltransferase long chain base subunit 3): enables, IEA; IBA
- SPTSSA (serine palmitoyltransferase small subunit A): contributes to, IBA
- SPTSSBL (serine palmitoyltransferase small subunit B-like): contributes to, IBA

Identifier: GO:0004758
Parent terms: is a C-palmitoyltransferase activity
